Organism: Mus musculus
Source: Gene Ontology annotations
Aspect: cellular component
Evidence codes: IBA biological aspect of ancestor; IDA direct assay; IEA electronic annotation; ISO sequence orthology; ISS sequence or structural similarity; TAS traceable author statement

Genes annotated directly (20):
- Ankfy1 (ankyrin repeat and FYVE domain containing 1): colocalizes with, IBA; IEA; ISO
- Dctn1 (dynactin 1): colocalizes with, IEA; ISO
- Dennd4c (DENN domain containing 4C): part of, IDA PMID:22472443
- Dennd5a (DENN domain containing 5A): colocalizes with, ISO
- Entr1 (endosome associated trafficking regulator 1): colocalizes with, IEA; ISO
- Magel2 (MAGE family member L2): colocalizes with, ISS; IEA; ISO
- Rab7 (RAB7, member RAS oncogene family): colocalizes with, ISO
- Snx1 (sorting nexin 1): part of, ISO
- Snx2 (sorting nexin 2): part of, IEA; ISO
- Snx27 (sorting nexin family member 27): colocalizes with, ISS; IEA; ISO
- Snx3 (sorting nexin 3): colocalizes with, ISO
- Snx5 (sorting nexin 5): part of, ISS; IEA; ISO
- Snx6 (sorting nexin 6): part of, ISS; IEA; ISO
- Snx8 (sorting nexin 8): colocalizes with, ISS; ISO
- Tbc1d5 (TBC1 domain family, member 5): part of, ISO; IBA; IEA
- Trim27 (tripartite motif-containing 27): colocalizes with, ISS; IEA; ISO
- Vps26a: part of, IDA PMID:21040701; TAS (part of striatum; part of hippocampal formation) PMID:26203154; ISO; IEA
- Vps26b: part of, IDA PMID:21040701; IEA
- Vps29: part of, IDA PMID:21040701; IEA; IBA; ISO
- Vps35: part of, IDA PMID:21040701; IBA; ISO; IEA

Further genes annotated to more specific terms (1):
Snx32

GO term: retromer complex
A conserved hetero-pentameric membrane-associated complex involved in retrograde transport from endosomes to the Golgi apparatus. The budding yeast retromer comprises Vps35p, Vps29p, Vps26p, Vps5p, and Vps17p. The mammalian complex shows slight variation in composition compared to yeast, and comprises SNX1 or SNX2, SNX5 or SNX6, VPS26A or VPS26B, VPS29, and VPS35.
Identifier: GO:0030904
Parent terms: is a membrane protein complex; part of endomembrane system
Child terms with annotated genes: retromer, tubulation complex (5); retromer, cargo-selective complex (4)
